# Tat-mediated elongation of the HIV-1 transcript

Organism: Homo sapiens
Source: Enrichr library BioPlanet 2019
Set type: genes taking part in a curated pathway
Resource: https://tripod.nih.gov/bioplanet/

Genes (9):
CTDP1, ELL, ERCC2, ERCC3, GTF2H1, GTF2H2, GTF2H3, GTF2H4, TCEA1
